Organism: Homo sapiens
Source: DoRothEA, low-confidence levels D and E
Confidence scale: A (highest, curated) to E (lowest, predicted from motifs or co-expression)

Confidence E, positive mode of regulation (803):
AP4B1 TBC1D10A PFKL PTBP1 SGSM2 CSK SPNS1 HDAC10 ABHD16A KCNK7 CUL9 CC2D1A PACS2 DDX11 CCDC88C DOCK6 POU5F1 GIGYF1 MINK1 ZNF783 ATG16L2 CHKB-CPT1B GATD1 AUP1 PAN2
PPP6R2 MUTYH PHF12 NBEAL2 VARS2 ATXN2L UPF1 CIITA STRADA RBM6 ACTR5 FAAP100 TMEM86B SRSF4 E4F1 GLYCTK MAP3K14 MAPK12 LMBR1L SMARCD1 CCHCR1 RNF166 SAG CCNL2 DPH7
BRD9 RRAGA KLC1 CLK2 CAPN15 LIG1 NEK8 ZNF76 ZNF586 LAT PKD2L2 STK11IP EYA3 PHKG2 SLC25A29 MIB2 LEAP2 RALGDS SGSM3 MAPK15 CLEC16A CNOT9 TONSL TRMU PPIL2
RAB4B ZNF793 NELFA MYO15B NAGK ADAM15 CHMP4A STK25 HARS2 KCTD13 MRRF HYPK CDK5RAP1 ASB6 MTA1 ACY1 IDUA KMT5C PHKA2 LRCH4 C3orf62 SETD5 MZF1 C15orf40 CORO7
HOOK2 ZC3H8 RPS28 NDOR1 JMJD7-PLA2G4B LTB4R2 NADK C11orf98 VPS16 ANKRD13D ATP6V1C2 HMGXB3 TYW5 CENATAC BICRA DGKA TTLL4 RNF207 CFAP298 PNKP GUK1 SULT1A3 DGKQ BRAT1 ACAD8
RHOT2 UBE2O GRIPAP1 BIN3 USF1 DVL1 ATG4B ANKHD1 AKAP17A GBA2 NEURL4 ENTR1 GRK2 DCST2 ABCC10 SFI1 ARHGEF19 ABCD4 MOGS CDK5RAP3 B4GALT3 SIRT7 MIOX AARS2 GRIN3B
ARHGAP4 TNFRSF14 IP6K2 CCNL1 RABEP2 ZBTB17 RBM34 ZNF202 EGLN2 POLE ZMYND19 NFKBID ENTPD6 CNPY2 JSRP1 ARFRP1 TNFRSF25 ERCC5 GGA1 MLKL FAM111A CEP72 TMEM234 CEP164 MIR9-1HG
CRAMP1 FBXW7 EIF2B5 ZNF841 WRAP73 LAS1L PLA2G4B TRAPPC14 DIP2A PTPN23 RAB24 HDAC6 KRI1 DELE1 FES IRF9 KNTC1 MICALL2 CARS2 HNRNPH1 ADAT2 ATPAF2 ZNF692 HEXD TAF1D
ZDHHC8 VPS52 STK36 SRRT CATSPERG PRPF3 LSM7 RNF44 HLA-F WDR97 TEP1 ARAP1 LIMK2 ADPGK PABPC1L DNAH17 STX4 POLG SLC26A6 POM121 PARP12 RASSF1 FCSK ANKK1 MRPL53
ZNF500 TRMT2A AKAP8L GPC2 CCDC17 TAFAZZIN ACSF3 AXIN1 FBF1 ARAP3 AGAP4 CHD1L AARSD1 DGKZ NCKAP1 ZSWIM8 GTPBP2 MAP3K6 TMIGD2 ZMIZ2 CSNK1G2 MIGA2 MST1 ATXN7L2 BUD23
C1orf159 IVNS1ABP IAPP ENGASE PPAN REXO1 PTPN18 PROSER3 ANAPC2 MDM4 SYNGAP1 H2BC26 PLEKHG5 ANKZF1 HPS4 LZTR1 TMCO6 DENND4B UBE2G2 TMEM259 SLC9A5 VPS53 ACAA1 INTS11 TENT4A
AGAP6 WDR90 XRCC3 C8G POFUT2 MKNK1 CDK9 TAP2 GTPBP3 SARS2 TMC6 THOP1 NPIPB5 ING5 ITGB7 KIFC2 DHPS PIDD1 ZNF600 ZNF789 ARFGAP1 YJU2B EXOSC10 ZNF335 SMG5
CPT1B COL7A1 VPS9D1 CHTF18 DDX56 PGM3 NPIPB3 UCKL1 TRMT1 CXorf38 LPCAT4 NISCH ZNF839 FARP2 OTUD5 NFE2L3 RTEL1-TNFRSF6B ATAD2B KHDC4 NDST2 FKBP11 ATAD3B MOV10 DHX34 SCLY
SPRN RDH16 RHPN1 HGS SRSF2 BRF1 MICAL1 SS18L1 LENG8 WDR59 CDRT4 MROH1 PIGG TSLIG3C TRIM3 MAX LPIN3 SLC75A1 HAUS5 DYNLT2 KIAA0319L ACIN1 SLC25A39 SLC13A5 EZH2
PICK1 SAFB JAG2 SFSWAP PILRB CCDC88B PAXX DMAP1 KAT2A PGAP2 EHMT1 ZNF26 DDX31 NAT9 DEF6 MYH3 RBM4 SF3A2 METTL17 B4GALT7 DDTL MSANTD2 TECPR1 CNOT3 TELO2
CMC1 ZXDC TMEM256-PLSCR3 PRR14 NPHP4 ZCCHC8 HDAC7 TAOK2 TEN1-CDK3 CNTROB CCNT2 PCBP1 PPP2R3B TVP23C RIN1 POMT2 CALML6 NPIPB11 CARMIL3 HINFP GTF2H4 PCED1A COG7 SAFB2 RUSF1
ARID3B AGAP9 DAZAP1 NLRP1 ATP13A1 NASP TCHP DXO ASPSCR1 EWSR1 EOLA2 SALL4 DNAH1 ABHD17A BCS1L PNN PAM16 STX16 MLLT6 DTX2 CSNK2B RRP1 CCDC137 CSTF3 RECQL5
METTL3 RBM14-RBM4 NUP85 LTB4R OGFOD2 POLD1 SETD4 PPP1R37 FBRS IRF3 CLK3 AKT2 RUSC1 STAG3 PISD INPP5E DDX55 CATSPER2 PASK HMBOX1 SRSF7 TCF3 RBCK1 NOL12 MBD1
LTO1 KMT2B RNF114 TVP23A RBP5 RANBP1 CARD14 ZBTB48 OFD1 PHYKPL ADH5 SPIN2A CYTH2 CLASRP SKIC2 TBC1D3B STK11 KLHL17 EML3 DUS1L SNAPC4 TLE3 SLX4IP SLC26A1 PMFBP1
CAPZA2 SMG9 MATK ALS2CL RASAL3 KCNAB3 MED12 NCOA4 CIAO3 ZNF274 PLPP5 CRTC2 TAF1C UNK CA5A SNORC ARHGAP27 MYO19 E2F5 CDC37 SP140L ARL6IP4 RBM5 KDM5C NFATC2IP
KDM2B RBM19 SPATA6L FAM193B ILF3 SYMPK DNHD1 MRNIP HNRNPH3 ZNF497 CHKB SPOUT1 IL18BP ARHGEF1 DDX39A SH3BP2 DCAF15 IRF7 RAD9A MAPKBP1 MAN1B1 GPS2 PHRF1 CYTH1 SLC35H1
ARRDC1 USP21 GSDMD GGA3 GLI4 TMEM175 ACAP3 PRKD2 FHOD1 ZNF707 TCIRG1 COPS7B GDI1 CCDC12 RANBP10 POLM LEMD2 TAF4 TSPYL1 SUGP2 TATDN2 CENPT SCAMP4 USP9X U2AF2
AP1G2 NPIPA1 MXD3 PTOV1 ZNF621 SLC25A22 SRRM2 KSR1 SLC23A1 ATAT1 TRAF2 PCGF3 CYP2D6 DFFB CERS5 H2BC18 CDAN1 WDR73 CAMKK2 TOP1MT REEP4 CAPN10 ZBTB8B DNAJC17 FASTK
RGL4 ORC6 GTF3C5 RCE1 RPS19 TMC8 DUS3L SRRM5 HAGHL MYO18A PRDM15 FHIP2B ZFYVE27 HCN3 CATSPERH MAPK11 NEIL1 TRABD PPP1R35 CEP95 GALNS BMP1 GPHRB C2CD2L ARHGAP32
CSNK1E TRAF3IP3 ZFAND2B ITPR3 COX6B2 NPIPB4 MED15 PABPN1 PCNX3 CXXC1 DCST1 TJAP1 CC2D1B TSEN54 SDR39U1 MSH5 NPIPA3 MUS81 ZAP70 CROCC ZNF316 PPT2-EGFL8 IKBKB TNK2 P2RY11
DEPDC5 THOC6 PTPN2 RBM39 MRPL46 WDR27 PYHIN1 FAAH NCKAP5L ESD THOC1 COX19 ALDH16A1 PGGHG SPPL2B CHFR FBXL6 RNF126 SNAP29 MAML1 NELFCD EXD1 MCF2L MSTO1 PLD2
MYO9B CLDN15 LRP5L SNRNP70 PGS1 APLP2 LRRC56 C1orf35 U2AF1 PBX4 NPDC1 POMGNT1 ZNF556 POGZ SSPOP MMS19 SIPA1 PRR3 VILL DUSP28 ZNF195 PSMG3 LUC7L RBM33 MYL5
ABCF3 ZGPAT MAU2 MED24 NCBP3 SETDB1 RPL36A YDJC C2orf68 ANKMY1 DDX39B MIER2 GRAMD1A NAXD NIBAN3 EME2 TYK2 TEPSIN BMP8A KLHDC4 TRIM41 NADSYN1 MEF2B DIS3L2 MATCAP1
PLCH2 MAN2C1 UQCC1 EIF4A1 RASA2 ULK3 ARHGAP39 TMEM134 RGS14 SIN3B ZNF207 ANKLE1 ZFYVE28 TREX2 RELL2 MAPK8IP3 PIAS3 RTKN ZDHHC18 ARHGEF40 APBA3 PSME3IP1 REC8 ACAP1 GAK
TTC7A TBCD CYBC1 MEN1 ASCC2 ZC3H18 MSL3 ILKAP PRKRIP1 FZR1 C19orf48P NPFFR1 TUT1 OSBPL7 ADAM8 TUBGCP6 STARD3 STAT2 SLC8B1 POLR2H CTTN DDX51 KCNJ14 DPP9 TRIM11
SCRIB FCHSD1 CRYGS CEACAM19 CDK11A CDK10 SGSH ZNF814 EVL DGAT1 COQ4 TTC31 DHRS1 PIK3C2B MRPL38 OGFR TRIM27 LIME1 CCDC78 AP5Z1 TTC13 CACTIN EP400P1 SPG7 SEMA4C
PRR5 ACAT1 MTG1 PCMT1 CAD AKNA GGT1 NCLN DSTN SLC12A9 UBAP1L CMTM1 MST1R QTRT1 POLR2J3 ZNF785 LMF2 ELMO3 ZNF700 ANKS3 CCDC57 LPAR2 RHBDF2 ZNF738 TMEM138
DDX41 SYVN1 NAA10

Transcription factor: ZNF276 (zinc finger protein 276)
